Organism: Homo sapiens
Source: miEAA, miRBase Seed family mature

microRNAs (1):
- hsa-miR-1298-3p

microRNA set: AUCUGGG
